Organism: Homo sapiens
Source: ChEA3 tissue library, innate immunity
Content: genes co-expressed with the factor in samples of this tissue

Co-expressed genes (300):
PUS7L, XRCC2, MMS22L, NUP155, LCLAT1, CMSS1, ZNF121, FAM228B, NOPCHAP1, TFAP4, ADAM32, CFAP69, CCDC122, FRK, ZNF37A, METTL8, MTRFR, RPAP2, RAD51D, WDPCP, TMEM212, ANKRD36BP2, ABCC9, AFG2A, NEDD4,
GSTO2, FBXO15, KLRD1, ZNF891, ZC3H11D, MGA, YAF2, CYB5R5, SULT1B1, CCDC169, CLSPN, POTEC, KCNV1, CNOT2, CCDC125, CRACR2A, HTN1, TYRO3, MGAT4C, GOLGA2P5, FAM241A, MCM8, AKR1B15, ORC2, RBM28,
KIR3DX1, MTO1, CNOT7, ZNF562, RP11-124L9.2, MPHOSPH9, ORC6, SLC27A5, ASB3, CYP3A5, ZNF493, KIAA1328, RAD54L2, HSD17B2, FGF13, EFCAB12, SPATA6L, SCLY, SPTLC3, CHAF1B, ZNF556, C4orf36, RAD51C, MYLK3, WTIP,
TMEM116, CYSLTR1, MIPOL1, SPC25, ZNF26, ASTN2, FSIP2, IRAK1BP1, NCMAP, COG8, RASEF, USP8, HCAR1, CFAP92, KCNE4, TOGARAM2, DHX33, ORC4, MCF2L2, CA5B, TBC1D8B, FLVCR1, CDKL5, RP11-307A17.2, CFAP54,
HERC2P8, SLC35A3, GABPB2, KIF6, ZNF519, TMPRSS4, TRIM59, GPALPP1, KPNA5, TRAPPC3L, REXO1L1P, ERVW-1, TMEM45A, POLR1G, TMEM182, HERC2P5, FANCD2, ZGRF1, SPINK9, TIGD1, ABRAXAS1, SHISA9, GNRHR2, GANC, GRAMD4P3,
BRI3BP, EFHC1, KNOP1, HNRNPA1P54, KCNB1, ARHGAP28, OPHN1, COL28A1, ZNG1A, ZC3H8, EFCAB5, ZNF426, PGM5P2, ZNF70, AP002962.1, MPV17L, NPFFR1, GUSBP3, AC008565.1, EXPH5, C4BPB, SKINT1L, RP11-111M22.2, ADAMTSL3, SLC9A4,
ZNF829, HERC2P4, HYKK, ZSCAN30, ATP8B3, NUDT6, GYG2P1, PGBD4, OLA1P3, ZBTB8B, DLEU1, CHST6, ZNF850, WDR62, CYP46A1, RP11-749H20.3, WFDC1, RPS6KA5, R3HDM1, GSDMB, EFCAB11, ACSBG1, LYRM7, WDR43, MAB21L3,
MRE11, HNRNPL, DDX19A, INO80C, RP11-10O17.1, SLFN12L, C2CD3, SLC3A1, B4GALNT2, GLIPR1L2, RP5-1000K24.2, TTLL5, ALG14, ATP10B, FAM111B, ADGRF1, LMOD3, SLC35D4, CACNB4, ICE2, PRR11, TSPAN10, NOS1, CYP1A2, DDX55,
ZNF383, SACK1F, CEP41, SLC24A2, CHEK1, CCDC144A, CTD-2554C21.2, SFXN2, MINAR2, SLC16A7, GADL1, MRPS23, ZNF639, GPLD1, PTEN, ZNF490, POLE, DMAC2L, EFCAB6, INTS6, GDPGP1, TFDP2, ZNF37BP, BRCA1, CYP2C9,
C2orf81, EYS, PTPN3, KIF20B, LINC02898, ASPA, MOGAT3, TRIM72, TAF8, FUT2, PLAG1, C8orf34, PPP1R13L, U2AF1L4, ZNF765, ZNF670-ZNF695, TBC1D32, ZBTB25, ACSM2A, RP11-526A4.1, DRC8, ADH4, MANSC1, C12orf60, SAG,
LRRC37A, TPH2, COL8A1, ZNF544, GEMIN6, CCT6B, SPATA17, PRDM5, EYA1, SHOX, SCRG1, NAALADL2, KLB, ZNF527, NEK5, CDH19, CA5A, CCDC144BP, KNTC1, SPP2, SCYL3, XPNPEP3, KCNJ6, SERTAD4BP, ANKRD30B,
DYNAP, MIX23, ODF2L, POTEI, ANKLE1, CTD-2062F14.2, CHST12, GRM6, CFAP74, AC004813.1, HELB, NMD3, BTBD9, AC006509.7, ZNF268, RP5-994D16.11, ZNF791, CTD-2521M24.4, ZNF431, SKA1, ABCA9, ZNF557, FAM221A, ESCO2, RP11-455G16.1

Transcription factor: ZNF480 (zinc finger protein 480)
